manganese ion binding
Homo sapiens, Gene Ontology annotations

Binding to a manganese ion (Mn).

Identifier: GO:0030145
Synonyms: manganese binding; Mn binding
Parent terms: is a transition metal ion binding
Aspect: molecular function
Evidence codes: IBA biological aspect of ancestor; IDA direct assay; IEA electronic annotation; IMP mutant phenotype; ISS sequence or structural similarity; NAS non-traceable author statement; TAS traceable author statement

Genes annotated directly (44):
- ABL1 (ABL proto-oncogene 1, non-receptor tyrosine kinase): enables, IDA PMID:9144171; IEA
- ABL2 (ABL proto-oncogene 2, non-receptor tyrosine kinase): enables, IDA PMID:15886098; IEA
- ABO (ABO, alpha 1-3-N-acetylgalactosaminyltransferase and alpha 1-3-galactosyltransferase): enables, IMP PMID:12198488
- ANKLE1 (ankyrin repeat and LEM domain containing 1): enables, IDA PMID:32866453; IDA PMID:36825683
- ATP13A2 (ATPase cation transporting 13A2): enables, ISS PMID:22361905; ISS PMID:23202360
- ATP2C1 (ATPase secretory pathway Ca2+ transporting 1): enables, IDA PMID:12707275
- B4GALT1 (beta-1,4-galactosyltransferase 1): enables, IDA PMID:16157350
- B4GALT7 (beta-1,4-galactosyltransferase 7): enables, IDA PMID:24052259
- DYRK2 (dual specificity tyrosine phosphorylation regulated kinase 2): enables, IDA PMID:9748265
- ENDOU (endonuclease, poly(U) specific): enables, TAS PMID:18936097
- EXD2 (exonuclease 3'-5' domain containing 2): enables, IDA PMID:31127291
- FAM20C (FAM20C golgi associated secretory pathway kinase): enables, IDA PMID:23754375
- GALNT1 (polypeptide N-acetylgalactosaminyltransferase 1): enables, IDA PMID:9295285
- GALNT2 (polypeptide N-acetylgalactosaminyltransferase 2): enables, IDA PMID:16434399; IDA PMID:9295285
- GALNT3 (polypeptide N-acetylgalactosaminyltransferase 3): enables, IDA PMID:9295285
- GALNT4 (polypeptide N-acetylgalactosaminyltransferase 4): enables, IDA PMID:29208955
- GYG1 (glycogenin 1): enables, IDA PMID:22160680; IDA PMID:30356213
- HMGCL (3-hydroxy-3-methylglutaryl-CoA lyase): enables, IDA PMID:9200711
- IDI1 (isopentenyl-diphosphate delta isomerase 1): enables, IDA PMID:17250851
- IMPA1 (inositol monophosphatase 1): enables, IDA PMID:9462881
- LARGE1 (LARGE xylosyl- and glucuronyltransferase 1): enables, IDA PMID:25138275; IEA
- LARGE2 (LARGE xylosyl- and glucuronyltransferase 2): enables, TAS PMID:25138275; IEA
- ME1 (malic enzyme 1): enables, IDA PMID:7622060; IDA PMID:7757881; IDA PMID:8804575
- MGAT1 (alpha-1,3-mannosyl-glycoprotein 2-beta-N-acetylglucosaminyltransferase): enables, IDA PMID:1702225
- MGAT2 (alpha-1,6-mannosyl-glycoprotein 2-beta-N-acetylglucosaminyltransferase): enables, IDA PMID:29666272
- MGAT5 (alpha-1,6-mannosylglycoprotein 6-beta-N-acetylglucosaminyltransferase): enables, IDA PMID:10395745
- MGAT5B (alpha-1,6-mannosylglycoprotein 6-beta-N-acetylglucosaminyltransferase B): enables, IDA PMID:19846580
- MPPED2 (metallophosphoesterase domain containing 2): enables, ISS; IEA
- MTPAP (mitochondrial poly(A) polymerase): enables, IDA PMID:21292163
- NUDT16 (nudix hydrolase 16): enables, IDA PMID:17567574; IDA PMID:21337011; IDA PMID:32432673
- NUDT3 (nudix hydrolase 3): enables, IDA PMID:34788624
- PCK1 (phosphoenolpyruvate carboxykinase 1): enables, IDA PMID:11851336; IBA; IEA
- PCK2 (phosphoenolpyruvate carboxykinase 2, mitochondrial): enables, IDA PMID:28955899; IBA; IEA
- PIM1 (Pim-1 proto-oncogene, serine/threonine kinase): enables, IDA PMID:1825810; IEA
- POMGNT1 (protein O-linked mannose N-acetylglucosaminyltransferase 1 (beta 1,2-)): enables, IDA PMID:27493216
- PPM1K (protein phosphatase, Mg2+/Mn2+ dependent 1K): enables, IDA PMID:22291014
- PRIMPOL (primase and DNA directed polymerase): enables, TAS PMID:24207056; IDA PMID:25746449
- SOD2 (superoxide dismutase 2): enables, TAS PMID:10511315; IDA PMID:19265433; IBA; IEA
- TDP2 (tyrosyl-DNA phosphodiesterase 2): enables, IDA PMID:22822062
- WRN (WRN RecQ like helicase): enables, IDA PMID:16622405
- XPNPEP1 (X-prolyl aminopeptidase 1): enables, IDA PMID:18515364
- XPNPEP3 (X-prolyl aminopeptidase 3): enables, IDA PMID:28476889; IEA
- XXYLT1 (xyloside xylosyltransferase 1): enables, IDA PMID:8982869; IEA
- XYLT2 (xylosyltransferase 2): enables, IDA PMID:18023272

Genes annotated directly: enables, IEA (16):
ADCY10 CDIPT DCP2 EXTL2 LAP3 MRE11 NPEPL1 NUDT7 PEPD PPEF1 PPEF2 PPM1A PPM1B PPM1N PRKACA TSSK3

Genes annotated directly: enables, IBA (4):
- ARG2 (arginase 2)
- ADPRM (ADP-ribose/CDP-alcohol diphosphatase, manganese dependent)
- ARG1 (arginase 1)
- FEN1 (flap structure-specific endonuclease 1)

Genes annotated directly: enables, ISS (6):
ADCY2, MPPE1, NEK4, NUDT8, PAPOLA, PPM1M

Complexes and other annotated entities (2):
- ZNT10 calcium-coupled manganese antiporter homodimer: enables, IDA PMID:30755481
- PPP4C-PPP4R2-PPP4R3B protein phosphatase 4 complex: enables, NAS PMID:17055435
